Organism: Schizosaccharomyces pombe
Source: PomBase single-locus phenotype annotations

Genes whose perturbation gives this phenotype (2):
- trm7 (tRNA 2'-O-ribose methyltransferase): trm7+ (wild_type, Knockdown, cell growth assay) PMID:25404562
- trm734 (protein Trm734): trm734delta (deletion, cell growth assay) PMID:25404562

Phenotype: decreased tRNA guanosine 7-methylation
A cellular process phenotype observed in the vegetative growth phase of the life cycle in which the posttranscriptional methylation of a guanosine residue in a tRNA molecule to form 7-methylguanosine occurs to a lower extent than normal.
Identifier: FYPO:0007024
Synonyms: decreased tRNA 7-methylguanosine formation; decreased tRNA guanosine 7-methylation during vegetative growth; decreased tRNA m7G formation; reduced tRNA guanosine 7-methylation
Parent terms: is a abnormal tRNA methylation
